# neurofibromas

Organism: Homo sapiens
Source: Harmonizome dataset HPO Gene-Disease Associations
Set type: phenotype
Association: gene-phenotype associations by mapping disease genes to disease phenotypes
Measurement: association by data aggregation

The presence of multiple cutaneous neurofibromas. (Human Phenotype Ontology, HP_0001067)

Genes (7):
- KIT (KIT proto-oncogene, receptor tyrosine kinase)
- NF1 (neurofibromin 1)
- NF2 (NF2, moesin-ezrin-radixin like (MERLIN) tumor suppressor)
- PDGFRA (platelet derived growth factor receptor alpha)
- SDHB (succinate dehydrogenase complex iron sulfur subunit B)
- SDHC (succinate dehydrogenase complex subunit C)
- SPRED1 (sprouty related EVH1 domain containing 1)

Link: http://compbio.charite.de/hpoweb/showterm?id=HP:0001067
